HIST2H4A
Homo sapiens, miEAA, NPInter mature

microRNAs (28):
hsa-miR-19a-3p, hsa-miR-19b-1-5p, hsa-miR-4313, hsa-miR-320c, hsa-miR-23a-3p, hsa-miR-527, hsa-miR-431-3p, hsa-miR-18b-3p, hsa-miR-320e, hsa-miR-874-3p, hsa-miR-371a-3p, hsa-miR-23b-3p, hsa-miR-769-3p, hsa-miR-518a-3p, hsa-miR-138-2-3p, hsa-miR-3118, hsa-miR-134-5p, hsa-miR-513c-5p, hsa-miR-638, hsa-miR-873-5p, hsa-miR-409-3p, hsa-miR-320d, hsa-miR-514b-3p, hsa-miR-450b-3p, hsa-miR-130a-3p,
hsa-miR-423-3p, hsa-miR-320a-3p, hsa-miR-320b
